Organism: Mus musculus
Source: miEAA, miRTarBase mature

microRNAs (5):
mmu-miR-758-3p, mmu-miR-669b-5p, mmu-miR-5101, mmu-miR-34b-5p, mmu-miR-362-5p

microRNA set: Rab8b
